# Absence of intrinsic factor

Organism: Homo sapiens
Source: Human Phenotype Ontology gene annotations

Absence of gastric intrinsic factor, which is normally produced by the parietal cells of the stomach, and is required for the absorption of vitamin B12.

Genes with this phenotype in their diseases (1):
- CBLIF (cobalamin binding intrinsic factor): Congenital intrinsic factor deficiency (ORPHA:332, obligate); hereditary intrinsic factor deficiency (OMIM:261000, 1/1)

Identifier: HP:0005219
Synonyms: Intrinsic factor absent from gastric juice
Parent terms: is a Abnormal stomach morphology
